Transcription factor: ZBTB33 (zinc finger and BTB domain containing 33)
Species: Homo sapiens
Database: ChEA3 tissue library, ovary
Content: genes co-expressed with the factor in samples of this tissue

Co-expressed genes (300):
ZNF644, PIK3R4, ZNF146, IL13RA1, API5, RBM27, EIF3E, GABPA, SF3B1, SCYL2, LIN9, U2SURP, SIX4, RYK, NKRF, COPB2, TOMM70, H3-3A, SMARCAD1, RMP64, PPP4R3A, PDCD6IP, MRPL3, ZMYM4, ZMYM2,
SERP1, ZNF148, PIK3CA, SP3, MSH2, ZNF107, GOLGA5, FOXN2, MOB1A, TMEM260, TOP2B, CGGBP1, MSL2, DPY19L4, EIF3M, POLR2B, ZNF770, MMGT1, GTF2IP4, CAPRIN1, RAB2A, AQR, PHF6, DCUN1D1, CEBPZ,
FHIP2A, MBD4, ZC3H11A, FBXL3, ASNSD1, STAG2, RLF, ZNF664, KRIT1, SASS6, OPA1, ZBTB6, QSER1, RIOX2, SPTY2D1, AZIN1, AFTPH, FYTTD1, CREB1, RPL39, PIK3C2A, TRUB1, COP1, NAA50, NDC1,
CEP295, ST13, ARL5A, PDS5A, OXR1, DDX6, WASHC5, LRPPRC, XPO1, FBXO34, MIS18BP1, NUP153, ZNF138, RAB22A, PPA1, PCNP, XIAP, SLC25A36, LARP4, NUP205, TRMT1L, XRCC5, RAD21, RLIM, RPS27,
LAMP2, PGRMC1, PAIP1, MFN1, ZMYM1, GTF2I, FBXO28, PRKCI, WAPL, ZNF322, SPAST, CPSF3, SLAIN2, COPB1, CFAP97, TWF1, YTHDF3, THNSL1, VEZF1, UBE3A, ZFR, CANX, SLC25A46, TBL1XR1, HMGB1,
TBK1, OSGEPL1, GTF2A1, G2E3, YES1, INTS8, RP11-111K18.1, ITCH, SCAMP1, INTS14, RNF138, OMA1, YWHAZ, FRS2, ZNF92, DSG2, SNX4, BTBD1, NEDD1, SLC71A1, NCKAP1, MTERF3, FAM20B, PLEKHF2, OBI1,
POLR2M, UBXN2B, MYNN, TFAM, KIF11, SRP9, SLC38A2, CUL3, PKN2, MTPN, ATL2, EXOC1, NRIP1, TAF9B, REST, CCNT2, SNX16, DHX40, MANEA, ZZZ3, MSH3, MARCHF7, BBS10, ZNF639, WDR89,
ESRP1, FASTKD2, CUL5, FASTKD1, TFG, LYSMD3, RANBP9, DNAJC21, EFCAB14, HTATSF1, TXNDC16, MTDH, RAB6A, HSD17B12, ZNF680, PPHLN1, LARS1, HEATR1, CTDSPL2, PAPOLA, ZDHHC20, EPC2, CBX3, GTF3C3, DCLRE1A,
SMC4, SLC35A5, CSE1L, HLTF, ELMOD2, ZNF800, PRKDC, OSBPL8, PURB, KMT5B, PPP4R2, CRNKL1, HNRNPR, SKIC3, C5orf24, CMTM6, SKIL, TM9SF3, HNRNPLL, WDR75, NOL8, ADSS2, YTHDF2, RIMOC1, NMD3,
RAB10, CEP70, ZMPSTE24, JMJD1C, RBBP4, GPBP1L1, ZBTB1, RBAK, SINHCAF, ARFIP1, VCPIP1, WDR48, ERBIN, CAPN7, UFL1, SLC30A6, GABPB1, ZBTB41, POT1, NBN, MFF, TIGD4, VAMP7, ZNF572, STXBP3,
USP1, NCK1, ZFP62, RPL22, ALG10B, CCDC117, TMED2, RIF1, MRPS30, TRIP12, IMPACT, PDCD10, TCEAL8, PRKAA1, PIK3CB, MAP4K3, PUM2, SOCS4, IREB2, ATP2B1, AP3M1, BTG3, ZNF260, AGFG1, NPAT,
PYURF, WDFY1, ARFGEF1, ADD3, ZNRF2, RPS4X, THOC2, RPAP3, RAB14, SLMAP, SIKE1, PHF20L1, EDEM3, HMGN1, MAP9, NUP58, AASDH, ACTL6A, FAM8A1, ARL13B, TRMT10C, BTF3L4P2, TOPBP1, MMADHC, PARP4
